DrugBank Drug Targets
Organism: Homo sapiens
Source: Harmonizome
Sets of proteins targeted by drugs by manual literature curation

## N-BENZYL-4-[4-(3-CHLOROPHENYL)-1H-PYRAZOL-3-YL]-1H-PYRROLE-2-CARBOXAMIDE
Genes: MAPK1, MAPK10

## 3-{6-[(8-HYDROXY-QUINOLINE-2-CARBONYL)-AMINO]-2-THIOPHEN-2-YL-HEXANOYLAMINO}-4-OXO-BUTYRI ACID
Genes: CASP1

## 2-(1,1'-Biphenyl-4-Yl)Propanoic Acid
Genes: PTGS1

## 2-(2f-Benzothiazolyl)-5-Styryl-3-(4f-Phthalhydrazidyl)Tetrazolium Chloride
Genes: HPGDS

## N-Alpha-Acetyl-3,5-Diiodotyrosylglycine
Genes: PAM

## N-{2-[6-(2,4-DIAMINO-6-ETHYLPYRIMIDIN-5-YL)-2,2-DIMETHYL-3-OXO-2,3-DIHYDRO-4H-1,4-BENZOXAZIN-4-YL]ETHYL}ACETAMIDE
Genes: REN

## Oxidized Glutathione Disulfide
Genes: GSR, GSTM2

## (TERT-BUTYLOXYCARBONYL)-ALANYL-AMINO ETHYL-FORMAMIDE
Genes: CELA1

## Alpha-1-proteinase inhibitor
Genes: ELANE

## 2-[(2-chloro-4-iodophenyl)amino]-N-{[(2R)-2,3-dihydroxypropyl]oxy}-3,4-difluorobenzamide
Genes: MAP2K1

## N-{1-[(1-carbamoylcyclopropyl)methyl]piperidin-4-yl}-N-cyclopropyl-4-[(1S)-2,2,2-trifluoro-1-hydroxy-1-methylethyl]benzamide
Genes: HSD11B1

## 3-(1H-INDOL-3-YL)-4-(1-{2-[(2S)-1-METHYLPYRROLIDINYL]ETHYL}-1H-INDOL-3-YL)-1H-PYRROLE-2,5-DIONE
A maleimide that has formula C27H26N4O2. (Chemical Entities of Biological Interest Ontology, CHEBI_41168)
Genes: PDPK1

## 7-[2-METHOXY-1-(METHOXYMETHYL)ETHYL]-7H-PYRROLO[3,2-F] QUINAZOLINE-1,3-DIAMINE
Genes: DHFR2

## Follitropin beta
Genes: FSHR

## (1S)-1-(1H-INDOL-3-YLMETHYL)-2-(2-PYRIDIN-4-YL-[1,7]NAPHTYRIDIN-5-YLOXY)-EHYLAMINE
Genes: PKIA, PRKACA

## 5-(3-carbamoylbenzyl)-5,6,7,8,9,10-hexahydrocyclohepta[b]indole-4-carboxylic acid
Genes: FABP4

## N6-Benzyl Adenosine-5'-Diphosphate
Genes: SRC

## L-[(N-Hydroxyamino)Carbonyl]Phenylalanine
Genes: CPA1

## Decylamine-N,N-Dimethyl-N-Oxide
A N-oxide of N,N-dimethyldecan-1-amine. (Chemical Entities of Biological Interest Ontology, CHEBI_41899)
Genes: DHODH, PNLIPRP2

## (2S)-2-[3-(AMINOMETHYL)PHENYL]-3-[(R)-[(1R)-1-{[(BENZYLOXY)CARBONYL]AMINO}-2-METHYLPROPYL](HYDROXY)PHOSPHORYL]PROPANOIC ACID
Genes: CPB1

## 5-BROMO-2-{[(4-CHLOROPHENYL)SULFONYL]AMINO}BENZOIC ACID
Genes: METAP2

## N,4-dimethyl-3-[(1-phenyl-1H-pyrazolo[3,4-d]pyrimidin-4-yl)amino]benzamide
Genes: MAPK14

## N-Ethyl-5'-Carboxamido Adenosine
Genes: HSP90B1

## L-1-(4-CHLOROPHENYL)-2-(ACETAMIDO)ETHANE BORONIC ACID
Genes: CTRB1

## Beta-D-Glucopyranose Spirohydantoin
Genes: PYGM

## N-{3-[(5-chloro-1H-pyrrolo[2,3-b]pyridin-3-yl)carbonyl]-2,4-difluorophenyl}propane-1-sulfonamide
Genes: BRAF

## N-(4-{4-AMINO-6-[4-(METHYLOXY)PHENYL]FURO[2,3-D]PYRIMIDIN-5-YL}PHENYL)-N'-[2-FLUORO-5-(TRIFLUOROMETHYL)PHENYL]UREA
Genes: KDR

## TERT-BUTYL 4-({[4-(BUT-2-YN-1-YLAMINO)PHENYL]SULFONYL}METHYL)-4-[(HYDROXYAMINO)CARBONYL]PIPERIDINE-1-CARBOXYLATE
Genes: MMP13

## N-(PARA-GLUTARAMIDOPHENYL-ETHYL)-PIPERIDINIUM-N-OXIDE
Genes: IGKC

## 3-OXO-N-[(3S)-2-OXOPYRROLIDIN-3-YL]DODECANAMIDE
A member of the class of pyrrolidin-2-ones that is pyrrolidin-2-one in which a hydrogen at the 3 pro-S position is replaced by a 3-oxododecanamido group. (Chemical Entities of Biological Interest Ontology, CHEBI_44612)
Genes: IGHG2

